# GO0007617 mating behavior

Organism: Homo sapiens
Source: miEAA, miRWalk GO mature

microRNAs (25):
hsa-miR-504-5p, hsa-miR-1260b, hsa-miR-93-5p, hsa-miR-500a-5p, hsa-miR-16-5p, hsa-miR-423-3p, hsa-miR-196a-5p, hsa-miR-520c-3p, hsa-miR-17-5p, hsa-miR-222-3p, hsa-miR-296-3p, hsa-let-7d-5p, hsa-miR-15a-5p, hsa-miR-532-3p, hsa-miR-346, hsa-miR-328-3p, hsa-miR-7-5p, hsa-miR-101-3p, hsa-miR-106b-5p, hsa-miR-484, hsa-miR-106a-5p, hsa-miR-3620-3p, hsa-let-7a-5p, hsa-miR-20a-5p, hsa-miR-130a-3p
